# TMC8

Organism: Homo sapiens
Source: miEAA, miRTarBase mature

microRNAs (2):
- hsa-miR-193b-3p
- hsa-miR-335-5p
